# Integrin signalling pathway

Organism: Rattus norvegicus
Source: PANTHER Pathway, Enrichment Map gene sets
Note: members projected from human orthologs

Genes (142):
Arhgap10 Col1a2 Fyn Pik3c2a Col2a1 Dmbt1 Lamb3 Flnb Itgal Arf1 Mapk3 Mapk8 Itgax Mapk6 Rap2b Arpc1a Lama3 Raf1 Lamc3 Mapk9 Itgb4 Col27a1 Itgb8 Lamc2 Csk
Actn2 Map2k1 Itga11 Lamb2 Arpc3 Pik3r2 Lama5 Map2k3 Mapk10 Parvb Itgb2 Arhgap26 Arl1 Shc1 Itga1 Ptk2 Rap1a Elmo1 Pik3c3 Itgam Col11a2 Itgb1 Actb Col9a2 Itga2b
Cav1 Rhob Crk Map2k4 Rnd3 Nras Itga7 Itgbl1 Rnd2 Itga5 Rhoc Map3k3 Lama1 Col5a2 Col12a1 Itgav Col16a1 Map3k2 Dnajc27 Sos1 Arpc2 Col11a1 Pxn Actn4 Crkl
Col14a1 Asap1 Lamc1 Col5a1 Braf Col13a1 Bcar1 Col4a5 Pik3r3 Fn1 Lims2 Col17a1 Pik3cd Col9a1 Ptk2b Flna Actn1 Arpc1b Itga9 Col15a1 Tln1 Arpc5 Itgad Rras Map2k2
Rap1b Pik3cb Parva Itga6 Actbl2 Pik3c2b Map3k4 Rnd1 Lamb1 Actg1 Elmo2 Itga3 Arfgap1 Itga8 Pik3r1 Ptpn12 Col6a2 Rac1 Itga2 Col5a3 Src Vcl Pik3cg Col4a2 Lama4
Col4a3 Vasp Itga4 Rhoa Col8a2 Col8a1 Araf Itgb7 Col3a1 Hras Rac2 Mapk13 Ilk Col4a1 Lama2 Itgb6 Arf6

Identifier: P00034
